KLRC4 (Homo sapiens): relations recorded in curated interaction databases

KLRC4 interacts with ALG9 (BioGRID) [PMID 33961781]; ATP12A (BioGRID) [PMID 33961781]; BZW1 (BioGRID) [PMID 33961781]; CANX (BioGRID) [PMID 33961781]; CLPTM1 (BioGRID) [PMID 33961781]; CYRIB (BioGRID) [PMID 33961781]; DNM1 (BioGRID) [PMID 33961781]; EDNRB (BioGRID) [PMID 33961781]; GPD1L (BioGRID) [PMID 33961781]; GSTCD (BioGRID) [PMID 33961781]; H2BC9 (IntAct) [PMID 30021884]; HLA-B (HPRD) [PMID 10426993]; INTS1 (BioGRID) [PMID 33961781]; LMBR1 (BioGRID) [PMID 33961781]; MFSD8 (BioGRID) [PMID 33961781]; MICA (HPRD) [PMID 10426993]; MICB (HPRD) [PMID 12133964]; MYC (BioGRID) [PMID 35013218]; NR2F2 (BioGRID) [PMID 33961781]; OTULIN (BioGRID) [PMID 33961781]; PDXDC1 (BioGRID) [PMID 33961781]; PRMT9 (BioGRID) [PMID 33961781]; PXYLP1 (BioGRID) [PMID 33961781]; RAE1 (HPRD) [PMID 11520456]; RAP1A (BioGRID) [PMID 33961781].
KLRC4 interacts with SIDT2 (BioGRID) [PMID 33961781]; SLC12A7 (BioGRID) [PMID 33961781]; SLC22A5 (BioGRID) [PMID 33961781]; SLC47A1 (BioGRID) [PMID 33961781]; SLC7A3 (BioGRID) [PMID 33961781]; SPPL2B (BioGRID) [PMID 33961781]; SSR3 (IntAct/BioGRID) [PMID 30021884]; TMEM62 (BioGRID) [PMID 33961781]; TMTC3 (BioGRID) [PMID 33961781]; TSPAN15 (BioGRID) [PMID 33961781]; TYROBP (HPRD) [PMID 12426565]; TYW1B (BioGRID) [PMID 33961781]; UGT8 (BioGRID) [PMID 33961781]; ULBP1 (HPRD) [PMID 11777960]; USP30 (BioGRID) [PMID 33961781]; VMP1 (BioGRID) [PMID 33961781].